Organism: Mus musculus
Source: Mouse Genome Informatics, Mammalian Phenotype annotations of single-gene genotypes

Genes whose perturbation gives this phenotype (4):
- B9d1 (B9 protein domain 1): B9d1<tm1a(EUCOMM)Wtsi>/B9d1<tm1a(EUCOMM)Wtsi> PMID:21763481
- Mks1 (MKS transition zone complex subunit 1): Mks1<krc>/Mks1<krc> PMID:19776033
- Myo9a (myosin IXa): Myo9a<em1Atuf>/Myo9a<em1Atuf> PMID:33412162
- Tnfaip2 (tumor necrosis factor, alpha-induced protein 2): Tnfaip2<tm1.1Ohno>/Tnfaip2<tm1.1Ohno> PMID:33722931

Phenotype: dilated nephron
stretched or widened aperture of the luminal space of one or more of the filtering units of the kidney
Identifier: MP:0011293
Synonyms: dilated nephrons; nephron dilation
Parent terms: is a abnormal nephron morphology
